Organism: Rattus norvegicus
Source: Gene Ontology annotations
Aspect: molecular function
Evidence codes: IBA biological aspect of ancestor; IEA electronic annotation; ISO sequence orthology; ISS sequence or structural similarity

Genes annotated directly (1):
- Cftr (CF transmembrane conductance regulator): enables, IEA; ISS; IBA; ISO

GO term: intracellularly ATP-gated chloride channel activity
Enables passage of a chloride ion through a transmembrane channel that opens when ATP is bound by the channel complex or one of its constituent parts on the intracellular side of the plasma membrane.
Identifier: GO:0005260
Synonyms: CFTR
Parent terms: is a chloride channel activity; is a ligand-gated monoatomic anion channel activity; is a intracellularly ATP-gated ion channel activity; is a polypeptide conformation or assembly isomerase activity
